# ANG

Organism: Homo sapiens
Source: Harmonizome dataset Pathway Commons Protein-Protein Interactions
Set type: interacting protein
Association: protein-protein associations from low-throughput or high-throughput protein-protein interaction data
Measurement: association by data aggregation

angiogenin, ribonuclease, RNase A family, 5. The protein encoded by this gene is an exceedingly potent mediator of new blood vessel formation. It hydrolyzes cellular tRNAs resulting in decreased protein synthesis and is similar to pancreatic ribonuclease. In addition, the mature peptide has antimicrobial activity against some bacteria and fungi, including S. pneumoniae and C. albicans. Alternative splicing results in two transcript variants encoding the same protein. This gene and the gene that encodes ribonuclease, RNase A family, 4 share promoters and 5' exons. Each gene splices to a unique downstream exon that contains its complete coding region. [provided by RefSeq, Aug 2014] (NCBI Entrez Gene Database, 283)

Genes (12):
ABCG8 ACTC1 ACTN2 ATP6AP1 CRIPTO FST HNF4A MDM2 PTEN RNH1 TNFSF8 TP53

Link: http://www.ncbi.nlm.nih.gov/gene/283
